# neuron projection terminus

Organism: Homo sapiens
Source: miEAA, miRPathDB GO Cellular component mature

microRNAs (4):
hsa-miR-2277-5p, hsa-miR-3176, hsa-miR-4314, hsa-miR-889-5p
